# tetrahydrobiopterin biosynthesis I

Organism: Mus musculus
Source: MouseCyc, ConsensusPathDB

Genes (3):
Pts, Gch1, Spr
